# Kinome_2277

Organism: Homo sapiens
Source: DSigDB
Evidence: kinase inhibitor profiling, Roche panel

Targets (1):
- CDK5 (cyclin dependent kinase 5): Ki 6.30957 nM
